# C-X-C chemokine receptor activity

Organism: Mus musculus
Source: Gene Ontology annotations
Aspect: molecular function
Evidence codes: IDA direct assay; IEA electronic annotation; ISO sequence orthology; ISS sequence or structural similarity

Combining with a C-X-C chemokine and transmitting the signal from one side of the membrane to the other to initiate a change in cell activity. A C-X-C chemokine has a single amino acid between the first two cysteines of the characteristic four cysteine motif.

Genes annotated directly (5):
- Cxcr4 (C-X-C motif chemokine receptor 4): enables, ISO
- Cxcr5 (C-X-C motif chemokine receptor 5): enables, IEA
- Cxcr1 (C-X-C motif chemokine receptor 1): enables, IEA
- Cxcr6 (C-X-C motif chemokine receptor 6): enables, IDA PMID:11017100; IEA
- Gpr25 (G protein-coupled receptor 25): enables, ISS; IEA; ISO

Genes annotated directly: enables, IEA; ISO (4):
Cxcr3, Gpr35, Cxcr2, Ackr3

Identifier: GO:0016494
Parent terms: is a chemokine receptor activity
Child terms with annotated genes: interleukin-8 receptor activity (2); C-X-C motif chemokine 12 receptor activity (1)
